Organism: Homo sapiens
Source: Harmonizome dataset GO Cellular Component Annotations 2015
Set type: cellular component

Genes (627):
PURA, KIF1A, ACOT7, FRMD7, CRMP1, CAMK1G, ARHGAP44, ARHGAP32, EPHA7, SNAP29, ABAT, OPRK1, FLNA, AMFR, SHARPIN, PSPH, GSK3B, WFS1, CADM2, CRHR1, TNFRSF1A, BNIP3, ANKS1A, SNPH, SEMA6A,
ADCY2, KNDC1, RPL28, UBB, MYO5A, P2RY1, MARK4, SNAP47, CTTN, GRID2IP, POU4F1, GABRA5, ITPKA, NECTIN1, ACADM, RAB11A, SIAH2, NEK3, URI1, SNX14, KLHL14, RPS6, CDK5R1, HAP1, GABRG2,
LRRK2, GRIN3B, SACS, CLN3, UCHL1, CXADR, KIRREL3, PRKN, KCND1, SYNDIG1, MAPT, SV2A, KIF1B, CORO1A, CIB1, CHL1, SYT1, DAB2IP, MYO1D, GRIN3A, NCS1, PICK1, HOMER2, KCNA1, DCC,
PSEN1, LRFN3, ZDHHC5, P2RX4, SKOR1, ALCAM, SRD5A2, MYO10, GAD2, SEMA3A, ACTB, NCF1, MINK1, ARHGEF7, SYNPR, ARPC2, DGKI, REEP6, IQGAP1, SLC8A3, S100A1, AMIGO1, CHAT, NTNG2, SUMO1,
KLHL24, PACSIN1, SCN8A, RAB27A, MAP1B, NRG1, ANK2, SLC32A1, OPRM1, MME, OPHN1, EPHA8, FMR1, DDC, PTK2B, SNAP23, GIPC1, MOB4, KLC2, RAB8A, GPER1, CDC42, RIN1, GRM5, ZPR1,
RGS14, NPBWR1, PTGS2, HRH3, BRS3, ZNF385A, GRIK4, IGSF9, GRM7, GPI, DPYSL2, SLC38A7, CMKLR2, SHANK1, NSMF, CHRNA3, CNR2, MAGEE1, GHRL, STAT1, EPHA4, ASIC2, PPP1R9B, PALMD, CASP8,
GNB3, DBN1, SHANK3, CHRNA10, TGFB2, CYFIP2, RAP1A, CAPN2, SAMD4A, NTM, CDK16, CCSAP, P2RX3, NTRK1, RCVRN, CHRM3, SYP, SLC6A1, RPS6KB1, PTPRK, VAMP3, SPHK1, RGS10, DVL1, LRRTM1,
IGLON5, PEX5L, COBL, VAMP1, NOS1, KCNB1, CNTN4, STMN3, AVIL, RAB17, KCNJ11, ALDOC, CCL2, KLC1, CHRNB3, ALS2, ACAD9, ANKS1B, PCSK2, ATCAY, MLPH, RNF40, KCNIP3, OMP, FAM107A,
KCNC2, NCDN, GRID2, PDLIM5, MAX, TPH2, GRIN2D, CCN3, CCK, LIN7C, STRN3, ARG1, PINK1, DBNL, CTTNBP2, EPHB1, ITGA1, NF1, OPRD1, CPLX1, DRD4, HOMER1, CYGB, LZTS1, MPST,
GDI1, GNB1, GNAO1, IL1RAPL1, RHEB, DNER, BDKRB1, FRMPD4, LDLRAP1, GRM2, KLC3, BAG3, KCND3, TMEM185A, IGSF8, DTNA, DIAPH1, MYO6, HEPACAM, PSD2, CASP5, TXN2, LRP8, CPNE5, STMN2,
LLGL1, PRKAR2B, SLC1A4, CABP1, MACO1, APOD, TSGA10, NCAM2, SLC4A8, KATNB1, CPEB1, GABBR2, TNK2, GCHFR, CNIH2, MTOR, NFIB, SEZ6, SPTBN4, GRIA1, PLK3, PPP1CA, SLC30A3, SYDE1, GRM6,
FGF13, SETX, CPEB4, MAP1S, GRIN2B, RAB3A, YWHAE, CNTNAP2, ACTN2, CNTNAP4, CPNE6, ADAM22, PTPN13, NMB, LAMP5, BDNF, PPM1A, LYNX1, LRP1, RAB5A, ZFYVE27, ELOVL5, KCNJ14, TENM4, ABL2,
RGS2, PRKCG, NLGN4X, SYT4, TRAPPC4, SCN11A, STON2, DLG4, KIF5B, KCNIP4, TAOK2, CYBB, SLC6A4, ATP1A2, ACTN1, KCND2, GNAS, NEURL1, KCNA2, CCR2, GRIA4, DOCK7, CCNG1, FKBP15, TENM3,
CADM1, KPNA1, SLC6A2, SMURF1, CACNA1A, PALM, SCN2A, CNR1, ELK1, KLHL20, RARA, GAP43, GRID1, FOS, MPDZ, SLC17A6, AZIN2, CANX, ATXN10, KATNA1, AVP, HTR2B, STRN4, COMT, NRP1,
P2RX1, RAB39B, CYBA, PLCB4, PLXDC1, SIPA1L1, VAMP2, SRC, SSTR3, ATL1, CALB1, GRK4, PLK2, BIN1, BRINP3, UNC13A, IGSF5, STRN, PRPH, ATXN1L, MTHFR, LAMA2, BGLAP, EPHB3, LSAMP,
ATF4, BACE1, GRIN1, CHRNA4, ARC, SLC6A3, RPTOR, PRKCA, NR1D1, GRIK2, LGI3, NRCAM, CNGA3, ASS1, CLU, KLHL1, VPS16, MYCBP2, PPP1R9A, DICER1, TUBB3, LRRC4, QDPR, MTPN, ACVRL1,
IFNGR1, PACRG, GRM3, DSCAM, SRCIN1, KIF13B, ATP1A3, BRAF, MICALL2, SSTR2, HTR5A, SLC17A8, CA2, CNKSR2, CX3CR1, LRP4, NCOA1, S100A4, SLC17A7, BAIAP2, KCNA4, UHMK1, PTGDR2, STX4, NTRK2,
MAP2K1, ARRB2, CACYBP, CTNNA2, CDH13, ATAT1, NDUFS7, ADCY10, ATP7A, NPTX1, RAB13, AHCY, PAFAH1B1, INPP5K, HTR2A, FZD3, ATP6AP2, STX3, DTNBP1, SSTR1, NRTN, PAK1, SEPTIN11, TNFRSF21, MAGI2,
FOSL1, MAPK8IP3, RAPGEF2, CTNND1, SNCA, MAPK8IP1, IGF1R, FBXO2, OPCML, RBM3, GRIN2A, ACTN4, ADGRL1, SSTR5, PPP5C, GRIK1, MAP2K4, PTPRO, NEFL, DENND1A, NGDN, NPY5R, EPHB2, STMN4, HTT,
GOPC, FEZ1, PPT1, TSC2, PSEN2, EEA1, APOE, STAU1, GRIN2C, DAB1, GABRA2, UCN, CPEB3, KCNN2, MAF1, LRRC4B, ANK3, MUL1, CRIPT, GRIK3, GRIP1, PVALB, MAPK1, IGF2BP1, HTR6,
IGHMBP2, P2RX2, RACK1, TACR1, NEFH, MTMR2, NRSN1, LIN7B, ELFN1, OPA1, SYT5, ARFGEF2, SYNPO, ULK1, P2RX6, CYP17A1, ADORA1, MYH14, SGCE, ADCY4, RELN, PTEN, RNF6, MYL7, BMPR2,
DNM3, DRD2, FARP1, SARM1, FADD, KCNJ2, KCNIP1, LPAR3, SCN10A, GPR149, OPRL1, CAPRIN1, BSN, STMN1, HDAC6, IL6ST, GRM1, TANC1, HTR3A, IRX3, VIM, UBXN1, TP63, CACNA1B, PRSS12,
FAM168B, NEFM, CYFIP1, CRHBP, LAMP1, TTLL7, STX1A, RASGRP2, UBE2I, EPHA5, TGFB1, GABBR1, RPH3A, THY1, NEGR1, CDK5, ARHGEF15, LIN7A, LIMK1, SH3KBP1, ADAM21, ROBO3, RAC3, RASGRF1, PI4K2A,
GRIK5, HNMT, SYN1, PARK7, ITGB1, BMPR1A, ADD1, TRIM9, CTSV, NPBWR2, TPGS1, HCN1, LPAR1, ARF1, APP, SLC9A6, PFN1, CAMK2N1, ITSN1, GHSR, STAR, BECN1, NPFF, SNAP25, SHANK2,
GRIA3, TAC1, DCX, DPYSL5, SSTR4, CPLX2, VAMP7, CHRM1, ADCYAP1R1, RAP1GAP2, PIAS3, GRIA2, MAP3K12, IGSF9B, GPM6A, TPH1, NLGN1, MYH10, NUMA1, DST, PCDH8, TH, ZWINT, DOC2A, AQP11,
PDE2A, BEGAIN

Gene set: neuron projection
A prolongation or process extending from a nerve cell, e.g. an axon or dendrite. (Gene Ontology, GO_0043005)
Link: http://amigo.geneontology.org/amigo/term/GO:0043005
